Organism: Rattus norvegicus
Source: Rat Genome Database disease ontology annotations
Evidence codes: ISO sequence orthology

Genes annotated directly (1):
- Rars1 (arginyl-tRNA synthetase 1): ISO from OMIM; ISO from ClinVar PMID:24777941

Disease: hypomyelinating leukodystrophy 9
A hypomyelinating leukodystrophy characterized by delayed psychomotor development, spasticity, and nystagmus starting in the first year of life that has material basis in compound heterozygous mutation in the RARS gene on chromosome 5q34.
Identifier: DOID:0060791
Synonyms: HLD9; RARS1-RELATED CONDITION; RARS-related autosomal recessive hypomyelinating leukodystrophy; RARS-RELATED DISORDERS
Parent terms: is a autosomal recessive disease; is a hypomyelinating leukodystrophy
